# T-helper 1 cell lineage commitment

Organism: Canis lupus familiaris
Source: Gene Ontology annotations
Aspect: biological process
Evidence codes: IEA electronic annotation

The process in which a CD4-positive, alpha-beta T cell becomes committed to becoming a T-helper 1 cell, a CD4-positive, alpha-beta T cell specialized to promote immunological processes often associated with resistance to intracellular bacteria, fungi, and protozoa, and pathological conditions such as arthritis.

Genes annotated directly (2):
- MTOR (mechanistic target of rapamycin kinase): involved in, IEA
- TBX21 (T-box transcription factor 21): involved in, IEA

Identifier: GO:0002296
Synonyms: T-helper 1 cell fate commitment; Th1 cell lineage commitment; Th1 fate commitment
Parent terms: is a T-helper cell lineage commitment; part of T-helper 1 cell differentiation
